Organism: Homo sapiens
Source: Human Phenotype Ontology gene annotations

Genes with this phenotype in their diseases (3):
- PTCH1 (patched 1): holoprosencephaly 7 (OMIM:610828)
- SMOC1 (SPARC related modular calcium binding 1): Microphthalmia with limb anomalies (ORPHA:1106, occasional)
- GLI2 (GLI family zinc finger 2): holoprosencephaly 9 (OMIM:610829)

Phenotype: Hypoplasia of the premaxilla
An abnormality of the premaxilla (the embryonic structure that forms the anterior part of the maxilla) causing it to appear relatively small in size compared to the other parts of the maxilla or other facial structures.
Identifier: HP:0010650
Synonyms: Decreased size of premaxilla; Decreased size of the primary palate bone; Hypoplasia of the intermaxillary bone; Hypoplasia of the primary palate bone; Premaxillary bone deficiency; Premaxillary underdevelopment
Parent terms: is a Hypoplastic facial bones; is a Aplasia/Hypoplasia of the premaxilla
